# Subcortical Infarction

Organism: Homo sapiens
Source: DisGeNET, all sources
Class: Disease or Syndrome

Score 0.3 or more (11):
- ADH1B (alcohol dehydrogenase 1B (class I), beta polypeptide)
- ALOX5AP (arachidonate 5-lipoxygenase activating protein)
- F2 (coagulation factor II, thrombin)
- F5 (coagulation factor V)
- HBA1 (hemoglobin subunit alpha 1)
- NOS3 (nitric oxide synthase 3)
- NPY (neuropeptide Y)
- PLAT (plasminogen activator, tissue type)
- PLAU (plasminogen activator, urokinase)
- PRKCH (protein kinase C eta)
- VDR (vitamin D receptor)

Score below 0.1, mostly text-mined (2):
NOTCH3, APOE

UMLS: C0751014
